GO term: primary spermatocyte growth
Species: Mus musculus
Database: Gene Ontology annotations
Description: The phase of growth and gene expression that male germ cells undergo as they enter the spermatocyte stage. The cells grow in volume and transcribe most of the gene products needed for the morphological events that follow meiosis.
Identifier: GO:0007285
Parent terms: is a developmental process involved in reproduction; is a developmental cell growth; part of spermatogenesis
Aspect: biological process
Evidence codes: ISO sequence orthology

Genes annotated directly (1):
- Shbg (sex hormone binding globulin): involved in, ISO
